Relations of Homo sapiens NCK1 in MSigDB transcription factor motif sets, through Pathway Commons

NCK1 has its expression controlled by ELF1; ETS2; MAZ; SPI1.